Organism: Homo sapiens
Source: DrugCentral

Targets (9):
- PDE6H (phosphodiesterase 6H): pIC50 6.01; enzyme
- PDE6C (phosphodiesterase 6C): pIC50 6.01; enzyme
- PDE6D (phosphodiesterase 6D): pIC50 6.01; enzyme
- PDE6A (phosphodiesterase 6A): pIC50 6.01; enzyme
- PDE11A (phosphodiesterase 11A): pIC50 7.48; enzyme
- KCNH2 (potassium voltage-gated channel subfamily H member 2): pIC50 4; ion channel
- PDE6G (phosphodiesterase 6G): pIC50 6.01; enzyme
- PDE6B (phosphodiesterase 6B): pIC50 6.01; enzyme
- PDE5A (phosphodiesterase 5A): inhibitor; mechanism of action; pKi 8; enzyme

Compound: tadalafil
